Thrichomys apereoides: curated Gene Ontology annotations
Source: UniProt-GOA
Evidence codes: ISS sequence or structural similarity

mitochondrial inner membrane (cellular component, GO:0005743)
- MT-CYB (Cytochrome b): located in, ISS
